# PLSCR3

Organism: Homo sapiens
Source: miEAA, miRTarBase mature

microRNAs (2):
- hsa-miR-124-3p
- hsa-miR-149-5p
